chorea-acanthocytosis
Homo sapiens, Harmonizome dataset DISEASES Text-mining Gene-Disease Association Evidence Scores

Set type: disease
Association: gene-disease associations from automated text-mining of biomedical literature
Measurement: association by text-mining

Genes (49):
VPS13A, JPH3, XK, VPS13C, KEL, GNA14, SLC4A1, KCNA6, SLC4A3, VPS13B, PANK2, VPS13D, LYN, GJC2, HTT, GABRA1, VAMP8, PAK1, TBP, GPHN, SYT1, GABRG2, KCNA5, ATN1, KCNA1,
CDR2, ELAVL3, GAB2, SYK, ATXN2, GNAQ, CDR1, HSPA9, FOXO3, PKN1, CST7, SGCA, GAD2, ABCB4, CACNA1A, MAG, LAMA2, ANK1, TAC1, ATXN3, NT5E, DMD, PKLR, NKX2-1
